chainrelated
Homo sapiens, Harmonizome dataset GeneRIF Biological Term Annotations

Set type: biological term
Association: gene-biological term associations from literature-supported statements describing functions of genes
Measurement: association by literature curation

Genes (8):
MMP9 MICA ADAM10 MICB HIF1A KLRK1 HLA-A HLA-DRB1
